Organism: Homo sapiens
Source: ChEA3 tissue library, innate immunity
Content: genes co-expressed with the factor in samples of this tissue

Co-expressed genes (300):
FGF22, RPL21P33, USP26, RPL5P3, RP11-367G18.2, RP11-391L3.5, CLDN10, POU5F2, HSFY1, RP11-889L3.1, WNK4, PNLIPP1, RP3-370M22.8, KLK7, USP17L7, CD79B, RPL12P29, FRMPD3, RP11-111F5.2, ZNF813, ACTG1P22, MT1P3, SUSD5, DEFB135, RP11-60E8.3,
AC002519.6, RP11-645C24.6, RP11-98D18.7, H1-9P, CTD-2036J7.1, AC098831.4, EVX2, HMGB1P9, RPEP4, RP11-147L13.7, RPL7AP2, TEX35, HMCN2, RP11-793H4.1, AC002075.4, AC005776.1, SLC4A9, USP17L23, CASP16P, AC074338.4, CTD-3233P19.8, KLHL31, ZNF807P, RP11-1212A22.7, TNPO1P1,
RP11-190C22.1, RPEL1, PFN1P3, RP11-67P15.1, RPS4XP9, OACYLP, RP11-763B22.7, ABCA17P, SHISA8, JMJD7-PLA2G4B, RP11-539G18.1, RP11-342M3.2, RP11-193H5.8, SGCA, PCDHGA7, LINC00674, IFNWP2, AC108938.5, BRI3BPP1, RP11-420K14.6, C1orf210, TAS2R4, ZNF662, SDR16C6P, DAAM2,
EIF3LP2, SLC38A3, RPL23AP3, TRIM60P18, RP3-399J4.4, TACR1, RP11-295B17.6, IGHV3-53, AC009487.6, BMS1P16, TMSB10P1, RPL7AP30, AKR1B10P2, ABCB11, P2RX5, VSIG1, KCNJ16, LMNTD1, FBLN7, AC013474.4, ODAPH, MESP1, AKAP19, RNF26, TMPRSS11B,
RP11-597D13.7, PLGLB2, CYP8B1, SNX29P2, AP1G2, CTD-3145H4.1, AC009967.3, UGT1A7, ZNF75D, ELMOD3, DHFR2, DCHS2, SPAAR, TEKT3, RPL21P39, SCML4, NTN5, MRLN, RP11-44M6.3, CYP4B1, FBXL4, SELE, PAX5, RP11-680E19.1, FTLP6,
ITPRID1, RPL21P122, FAM163A, CLCN3P1, AKR7L, ZNF587P1, RP11-311P8.2, CFAP299, DUX4L37, NPM1P34, CTSE, POPDC2, SLC35C1, TMEM239, ZNF454, ANKRD62, SLC25A26, LMO7DN, GRM7, ZFP37, TNS4, TECRL, UGT2B7, DCLRE1C, ULK4P2,
KATNB1, TMPRSS11BNL, TPTE2P2, RP5-1000K24.2, RPL23AP2, SEC14L3, INSC, RPS11P5, IGHVII-23-1, CCDC73, RPSAP21, FBXO40, ZNF468, CYP2B6, USP17L2, RP11-56B16.2, PRMT8, PDK2, CCDC81, RP11-687F6.4, MYO18A, FBXO24, RP11-177B4.1, RFT1, RP11-219A15.1,
TMEM210, PGF, TSSK3, RP11-318G8.2, CRTC3, ASMT, CCDC141, GPR18, UGT2B4, IGHV1-24, RP11-1305N21.3, AC019109.1, SRARP, ZNF141, AGBL1, ST6GAL1, GSTT4, FOXI3, C14orf93, RPS6P20, RPL18AP15, TOE1, RP11-382D8.5, ZFR2, COL9A3,
ABHD12B, ASB4, ALAD, RP11-692N5.2, HERC2P4, RPL10P3, RP11-113A11.1, ZNF563, RP11-23E10.4, KRT17P7, RP11-34P1.1, KRT17P5, SMARCAL1, RPL9P7, ADGRD2, ODAD1, AL022578.1, RP13-488H8.1, CCT6A2P, SIM2, PFN1P2, DMGDH, PRR5-ARHGAP8, IMPG2, PLGLB1,
ADH7, ZNF300P1, EEF1A1P3, DCDC1, DEFB108B, ZNF98, RP11-732A19.1, ATP6V0CP3, RP11-362I1.2, RP11-78F17.3, ZNF430, SLC38A8, IGHG1, PFN1P8, RPL21P129, B3GLCT, BP-21201H5.1, YBX1P10, NPC1L1, MOG, CH17-39B16.5, ACNATP, RP11-320P11.1, RP11-115M14.1, RP11-162I7.2,
RP11-712B9.5, BUD13P1, UNGP3, CTD-2290P7.1, BRI3P1, OR5C1, RP11-662B19.1, RP11-68I18.2, CTD-2206N4.4, IGHV1-18, AC114812.9, HMGN2P20, TAS2R50, RP11-252A24.8, CTC-308K20.3, RP11-388G3.1, RP11-294C11.5, MED28P7, RP11-638I8.1, ZNF415P1, RP4-635E18.9, TRIM80P, ACOXL, CCDC33, CYP17A1,
MROH8, FTLP10, RP11-335F8.2, RP11-727A23.8, SLC13A4, DUX4L50, TFIP11, NUGGC, RPS6P25, SLC26A8, AC004980.10, AC107081.1, RP3-393P12.1, CPB1, RP11-266K4.1, HMGN2P19, DHRS12, C10orf67, RP11-1H15.1, SLC22A9, AKR1D1, CTD-2158P22.1, LYPD6B, EIF4BP5, AC011933.2

Transcription factor: BARX2 (BARX homeobox 2)
